Organism: Danio rerio
Source: Alliance of Genome Resources curated wild-type expression
Aspect: zebrafish anatomy

Genes expressed here (43):
- asic2 (acid sensing ion channel subunit 2): (Adult, immunohistochemistry) PMID:25161120; (Adult, RNA in situ) PMID:25161120
- bdnf (brain derived neurotrophic factor): (Adult, immunohistochemistry) PMID:35563087
- calb2b (calbindin 2b): (Adult, immunohistochemistry) PMID:16320255
- cnga2b (cyclic nucleotide gated channel subunit alpha 2b): (Adult, RNA in situ) PMID:15901770
- cyp3c1 (cytochrome P450, family 3, subfamily c, polypeptide 1): (Adult, RT-PCR) PMID:25073111
- cyp3c2 (cytochrome P450, family 3, subfamily c, polypeptide 2): (Adult, RT-PCR) PMID:25073111
- cyp3c3 (cytochrome P450, family 3, subfamily c, polypeptide 3): (Adult, RT-PCR) PMID:25073111
- cyp3c4 (cytochrome P450, family 3, subfamily C, polypeptide 4): (Adult, RT-PCR) PMID:25073111
- flot1a (flotillin 1a): (Pharyngula:High-pec, RNA in situ) PMID:15690489; (Pharyngula:Prim-25, RNA in situ) PMID:15690489; 5 more
- flot2a (flotillin 2a): (Hatching:Long-pec, RNA in situ) PMID:15690489; (Pharyngula:High-pec, RNA in situ) PMID:15690489; 5 more
- foxn4 (forkhead box N4): (Adult, RNA in situ) PMID:15464224
- olfcd2: (Adult, RNA in situ) PMID:15901770
- olfcd3: (Adult, RNA in situ) PMID:15901770
- ompb: (Adult, RNA in situ) PMID:15901770; (Adult, RT-PCR) PMID:17440615
- or109-6 (odorant receptor, family 42, subfamily A, member 3): (Adult, RNA in situ) PMID:17301169
- or30bt1 (odorant receptor family 30, subfamily BT, member 1): (Adult, RNA in situ) PMID:15901770; (Adult, RNA in situ) PMID:8917589; 1 more
- or30bt2 (odorant receptor family 30, subfamily BT, member 2): (Adult, RNA in situ) PMID:17301169
- or30bt3 (odorant receptor family 30, subfamily BT, member 3): (Adult, RNA in situ) PMID:17301169
- or30bx1 (odorant receptor, family 30, subfamily BX, member 1): (Adult, RNA in situ) PMID:17301169; (Adult, RNA in situ) PMID:8917589
- or40a1 (odorant receptor, family 40, subfamily A, member 1): (Adult, RNA in situ) PMID:17301169; (Adult, RNA in situ) PMID:8917589
- or42c1 (odorant receptor, family 42, subfamily C, member 1): (Adult, RNA in situ) PMID:17301169
- or42c2 (odorant receptor, family 42, subfamily C, member 2): (Adult, RNA in situ) PMID:17301169
- or42c4 (odorant receptor, family 42, subfamily C, member 4): (Adult, RNA in situ) PMID:15901770; (Adult, RNA in situ) PMID:17301169
- or42d1 (odorant receptor, family 42, subfamily D, member 1): (Adult, RNA in situ) PMID:17301169
- or42e1 (odorant receptor, family 42, subfamily E, member 1): (Adult, RNA in situ) PMID:17301169
- or42e3 (odorant receptor, family 42, subfamily E, member 3): (Adult, RNA in situ) PMID:17301169
- or55e1 (odorant receptor, family 55, subfamily E, member 1): (Adult, RNA in situ) PMID:8917589
- or61c2 (odorant receptor, family 61, subfamily C, member 2): (Adult, RNA in situ) PMID:17301169
- or62a2 (odorant receptor, family 62, subfamily A, member 2): (Adult, RNA in situ) PMID:17301169
- or64b2 (odorant receptor, family 64, subfamily B, member 2): (Adult, RNA in situ) PMID:17301169
- or6at1 (odorant receptor, family 6, subfamily AT, member 1): (Adult, RNA in situ) PMID:15809442; (Adult, RNA in situ) PMID:17301169
- or71al2 (odorant receptor, family 71, subfamily AL, member 2): (Adult, RNA in situ) PMID:17301169
- or71at1 (odorant receptor, family 71, subfamily AT, member 1): (Adult, RNA in situ) PMID:17301169
- or80a6 (odorant receptor, family 80, subfamily A, member 6): (Adult, RNA in situ) PMID:17301169
- or90d3 (odorant receptor, family 90, subfamily D, member 3): (Adult, RNA in situ) PMID:17301169
- or91a3 (odorant receptor, family 91, subfamily A, member 3): (Adult, RNA in situ) PMID:17301169
- or93a1 (odorant receptor, family 93, subfamily A, member 1): (Adult, RNA in situ) PMID:17301169
- ora1: (Adult, RNA in situ) PMID:17440615; (Adult, RNA in situ) PMID:15809442; 2 more
- ora2: (Adult, RNA in situ) PMID:17440615; (Adult, RT-PCR) PMID:17440615
- tp73 (tumor protein p73): (Larval:Day 5, RNA in situ) PMID:14659876
- trpc2b (transient receptor potential cation channel subfamily C member 2b): (Adult, RNA in situ) PMID:15901770
- unc119b (unc-119 lipid binding chaperone B): (Larval:Day 4, immunohistochemistry) PMID:15593328
- vmn2r1 (vomeronasal 2, receptor 1): (Adult, RNA in situ) PMID:15901770

Structure: olfactory rosette
The highly folded olfactory epithelium.
Identifier: ZFA:0001428
Synonyms: olfactory rosettes
Parent terms: is a anatomical entity; is a epithelium; part of peripheral olfactory organ
